microRNA set: GO0008206 bile acid metabolic process
Species: Homo sapiens
Database: miEAA, miRWalk GO mature

microRNAs (26):
- hsa-let-7a-5p
- hsa-let-7b-5p
- hsa-let-7f-5p
- hsa-miR-1-3p
- hsa-miR-106a-5p
- hsa-miR-10a-5p
- hsa-miR-122-5p
- hsa-miR-124-3p
- hsa-miR-1260b
- hsa-miR-155-5p
- hsa-miR-16-5p
- hsa-miR-192-5p
- hsa-miR-193b-3p
- hsa-miR-197-3p
- hsa-miR-19b-3p
- hsa-miR-26b-5p
- hsa-miR-324-5p
- hsa-miR-335-5p
- hsa-miR-33a-5p
- hsa-miR-422a
- hsa-miR-455-3p
- hsa-miR-484
- hsa-miR-769-5p
- hsa-miR-877-3p
- hsa-miR-9-5p
- hsa-miR-92a-3p
